Organism: Homo sapiens
Source: miEAA, NPInter mature

microRNAs (14):
hsa-miR-31-3p hsa-miR-3184-5p hsa-miR-3190-5p hsa-miR-423-3p hsa-miR-4292 hsa-miR-4294 hsa-miR-512-3p hsa-miR-516a-3p hsa-miR-516b-3p hsa-miR-558 hsa-miR-608 hsa-miR-612 hsa-miR-924 hsa-miR-92a-2-5p

microRNA set: MYL3
